Organism: Homo sapiens
Source: Rat Genome Database disease ontology annotations
Evidence codes: IAGP association of genotype and phenotype

Genes annotated directly (10):
- ARID1A (AT-rich interaction domain 1A): IAGP from ClinVar PMID:23097632
- ASCC1 (activating signal cointegrator 1 complex subunit 1): IAGP from ClinVar PMID:25741868
- CBL (Cbl proto-oncogene): IAGP from ClinVar PMID:20555362
- CDC42 (cell division cycle 42): IAGP from ClinVar PMID:25741868
- CFTR (CF transmembrane conductance regulator): IAGP from ClinVar PMID:12815607
- PTPN11 (protein tyrosine phosphatase non-receptor type 11): IAGP from ClinVar PMID:11992261; IAGP from ClinVar PMID:14644997
- RYR1 (ryanodine receptor 1): IAGP from ClinVar PMID:25741868
- SEC23B (SEC23 homolog B, COPII component): IAGP from ClinVar PMID:19561605
- SOS1 (SOS Ras/Rac guanine nucleotide exchange factor 1): IAGP from ClinVar PMID:17143285
- SUFU (SUFU negative regulator of hedgehog signaling): IAGP from ClinVar PMID:22958902

Genes annotated directly: IAGP from ClinVar (7):
PAFAH1B1, NKX2-5, SMARCB1, TRIO, MGAT2, PIEZO1, COL1A1

Disease: Nuchal Bleb, Familial
Identifier: DOID:9003145
Synonyms: Fetal cystic hygroma; NUCHAL CYSTIC HYGROMA
Parent terms: is a cystic lymphangioma; is a Hydrops Fetalis
